Organism: Homo sapiens
Source: Human Phenotype Ontology gene annotations

Genes with this phenotype in their diseases (1):
- F8 (coagulation factor VIII): Severe hemophilia A (ORPHA:169802, occasional)

Phenotype: Progressive joint destruction
Identifier: HP:0005187
Parent terms: is a Abnormal joint morphology
